# Diffuse Mesangial Sclerosis

Organism: Homo sapiens
Source: Rat Genome Database disease ontology annotations
Evidence codes: EXP inferred from experiment; IAGP association of genotype and phenotype

Genes annotated directly (4):
- LAMB2 (laminin subunit beta 2): EXP from CTD PMID:15367484; IAGP from ClinVar PMID:25741868
- PLCE1 (phospholipase C epsilon 1): IAGP PMID:18065803
- UMOD (uromodulin): IAGP from ClinVar
- WT1 (WT1 transcription factor): IAGP from ClinVar; IAGP from ClinVar PMID:10571943; IAGP from ClinVar PMID:10762296; 9 more

Identifier: DOID:9008897
Synonyms: Diffuse isolated mesangial sclerosis; Familial mesangial sclerosis; Nephrotic syndrome, early onset with diffuse mesangial sclerosis
Parent terms: is a nephrotic syndrome; is a Sclerosis
